glutathione specific gamma-glutamylcyclotransferase activity
Mus musculus, Gene Ontology annotations

Catalysis of the reaction: glutathione = 5-oxoproline + L-cysteinylglycine.

Identifier: GO:0061928
Parent terms: is a amidine-lyase activity
Aspect: molecular function
Evidence codes: IBA biological aspect of ancestor; IEA electronic annotation; ISO sequence orthology

Genes annotated directly (2):
- Chac1 (ChaC, cation transport regulator 1): enables, IEA; IBA; ISO
- Chac2 (ChaC, cation transport regulator 2): enables, IEA; IBA; ISO
